Organism: Drosophila melanogaster
Source: FlyBase gene groups

Members (1):
- ND-B14.7 (NADH dehydrogenase (ubiquinone) B14.7 subunit)

Gene group: Ndufa11 family (NDUFA11)
Identifier: FBgg0001917
Parent terms: subgroup of Tim17-related family (TIM17RF)
